# Golgi to plasma membrane transport

Organism: Homo sapiens
Source: Harmonizome dataset GO Biological Process Annotations 2025
Set type: biological process
Association: gene-biological process associations from curated gene annotations
Measurement: association by literature curation

The directed movement of substances from the Golgi to the plasma membrane in transport vesicles that move from the trans-Golgi network to the plasma membrane, where they fuse and release their contents by exocytosis. (Gene Ontology, GO_0006893)

Genes (56):
SYS1, OPTN, CCDC93, EXOC6, EXOC6B, RAB10, EXOC4, RAB26, EXOC8, PREPL, GOLPH3, VAMP5, EXOC1, CCDC22, RAB31, OSBPL5, ARFGEF2, BBS1, RAB34, STXBP5L, RAB13, ANK3, STEAP2, GGA2, RAB11A,
BLZF1, SPTBN1, AMN, GOPC, KRT18, COMMD1, VPS35L, GGA1, RAB11FIP3, GOLGA4, MACF1, ARL3, ASAP1, NSF, RAB3IP, LLGL1, GCC2, GOLPH3L, ARFRP1, RABEP1, VAMP2, PHAF1, STXBP5, GGA3, KIF13A,
EXOC2, GOLGA7, LLGL2, SEC16A, EXOC5, BBS2

Link: http://amigo.geneontology.org/amigo/term/GO:0006893
